Disease: Microretrognathia
Species: Homo sapiens
Database: DisGeNET, all sources
UMLS: C1839546
Class: Finding

Score 0.1 to 0.3 (53):
CHAT, COL13A1, CTNND2, DHCR7, FBN2, GLI3, MYH7, MYO9A, PAX1, RPL10, SIM1, SLC18A3, SLC25A1, SNAP25, VAMP1, TTN, KAT6A, NAA10, OFD1, SEMA5A, TRIP4, CRIPT, EIF4A3, SEC24D, SF3B4,
EBP, PUF60, SLC35A3, PIGN, ORC6, NIPBL, RTTN, SIN3A, C2CD3, FBXL3, NSDHL, GMNN, TMEM70, CEP55, KLHL7, SELENON, ARID1B, SLC5A7, SLC10A7, CHST14, CANT1, SYT2, CEP120, ARID2, NSMCE2,
RSPO2, AGRN, OCLN
